Organism: Homo sapiens
Source: Harmonizome dataset GO Biological Process Annotations 2023
Set type: biological process
Association: gene-biological process associations from curated gene annotations
Measurement: association by literature curation

Genes (24):
RCHY1, SKIC3, MTRFR, TCF25, ZNF598, RNF25, ASCC3, ABCE1, USP10, PELO, KLHDC10, PTRH1, RNF14, HBS1L, ANKZF1, MTRES1, SKIC8, LTN1, GCN1, NEMF, SKIC2, ASCC2, RACK1, TRIP4

Gene set: rescue of stalled ribosome
Link: http://amigo.geneontology.org/amigo/term/GO_0072344
